# U6 snRNA 3'-end binding (GO:0030629)

Organism: Mus musculus
Source: miEAA, GO Annotations indirect mature

microRNAs (1):
- mmu-miR-324-3p
